# PMC9169495-cd-21-0813 Supplementary Methods And Figures suppst1-st10.docx-7-FGFR3 FGFR3

Organism: Homo sapiens
Source: Enrichr library Rummagene kinases
Set type: gene sets mined from supplementary tables of open-access papers
Resource: https://rummagene.com/

Genes (22):
IGF1R, FGFR4, HGF, GSK3B, GRIN2A, IKZF1, GNA11, FOXL2, IDH1, IDH2, HRAS, GNAS, GNA13, FLT4, ADGRA2, GATA1, GNAQ, IKBKE, FLT3, GATA3, GATA2, FLT1

Study: PMC9169495
